# decreased circulating amylase level

Organism: Mus musculus (genes given as human orthologs)
Source: Harmonizome dataset MPO Gene-Phenotype Associations
Set type: phenotype
Association: gene-phenotype associations from phenotyping studies of knockout mice
Measurement: association by various assays depending on phenotype

reduction in the concentration of a group of amylolytic enzymes that cleave starch, glycogen, and related alpha-1,4-glucans in the blood (Mammalian Phenotype Ontology, MP_0008805)

Genes (38):
- UBE3B (ubiquitin protein ligase E3B)
- PITX3 (paired like homeodomain 3)
- NSUN2 (NOP2/Sun RNA methyltransferase 2)
- THRB (thyroid hormone receptor beta)
- GFM1 (G elongation factor mitochondrial 1)
- RELB (RELB proto-oncogene, NF-kB subunit)
- CDH23 (cadherin related 23)
- PDE6B (phosphodiesterase 6B)
- MAPK1 (mitogen-activated protein kinase 1)
- ANKRD11 (ankyrin repeat domain 11)
- MYO6 (myosin VI)
- GRIN2D (glutamate ionotropic receptor NMDA type subunit 2D)
- SLC38A10 (solute carrier family 38 member 10)
- GIMAP6 (GTPase, IMAP family member 6)
- MIB2 (MIB E3 ubiquitin protein ligase 2)
- RPRD1B (regulation of nuclear pre-mRNA domain containing 1B)
- PEX3 (peroxisomal biogenesis factor 3)
- FHL1 (four and a half LIM domains 1)
- CISD2 (CDGSH iron sulfur domain 2)
- ALDH2 (aldehyde dehydrogenase 2 family member)
- CYBA (cytochrome b-245 alpha chain)
- RUVBL1 (RuvB like AAA ATPase 1)
- USH1C (USH1 protein network component harmonin)
- TRPC3 (transient receptor potential cation channel subfamily C member 3)
- FBXL3 (F-box and leucine rich repeat protein 3)
- HBP1 (HMG-box transcription factor 1)
- MAPRE3 (microtubule associated protein RP/EB family member 3)
- EIF2B5 (eukaryotic translation initiation factor 2B subunit epsilon)
- ACSL4 (acyl-CoA synthetase long chain family member 4)
- GNA11 (G protein subunit alpha 11)
- MYBPC3 (myosin binding protein C3)
- PER2 (period circadian regulator 2)
- H6PD (hexose-6-phosphate dehydrogenase/glucose 1-dehydrogenase)
- SLCO1B3 (solute carrier organic anion transporter family member 1B3)
- BTK (Bruton tyrosine kinase)
- OAT (ornithine aminotransferase)
- SYTL1 (synaptotagmin like 1)
- SCIMP (SLP adaptor and CSK interacting membrane protein)

Link: http://www.informatics.jax.org/searches/Phat.cgi?id=MP:0008805
